# positive regulation of saliva secretion (GO:0046878)

Organism: Rattus norvegicus
Source: miEAA, GO Annotations indirect mature

microRNAs (2):
rno-miR-499-5p, rno-miR-30e-5p
